scleroderma, systemic; skin ulcer; systemic scleroderma
Homo sapiens, Harmonizome dataset GAD Gene-Disease Associations

disease cluster belonging to disease group immune (Genetic Association Database)

Set type: disease
Association: gene-disease associations curated from genetic association studies
Measurement: genetic association by data aggregation from genome-wide association and other genetic association studies

Genes (14):
IL1A IL4R TNF IL2 IL1B IL10 TGFB1 IL1RN IFNG IL1R1 IL4 IL12A IL6 HLA-B
